vascular associated smooth muscle cell proliferation
Macaca mulatta, Gene Ontology annotations

The multiplication or reproduction of vascular smooth muscle cells, resulting in the expansion of a cell population. A vascular smooth muscle cell is a non-striated, elongated, spindle-shaped cell found lining the blood vessels.

Identifier: GO:1990874
Synonyms: vascular smooth muscle cell proliferation; VSMC proliferation
Parent terms: is a smooth muscle cell proliferation
Aspect: biological process
Evidence codes: IEA electronic annotation

Genes annotated directly (1):
- DDIT3 (DNA damage inducible transcript 3): involved in, IEA
